purine nucleobase transmembrane transport
Sus scrofa, Gene Ontology annotations

The process in which a purine nucleobase is transported across a membrane.

Identifier: GO:1904823
Parent terms: is a purine nucleobase transport; is a purine-containing compound transmembrane transport
Child terms with annotated genes: guanine transmembrane transport (1)
Aspect: biological process
Evidence codes: IEA electronic annotation

Genes annotated directly: involved in, IEA (4):
SLC28A1 SLC28A2 SLC28A3 SLC29A2
